energy coupled proton transport, down electrochemical gradient
Homo sapiens, Harmonizome dataset GO Biological Process Annotations

The transport of protons across a membrane to generate an electrochemical gradient (proton-motive force) that provides energy for the synthesis of ATP or GTP. (Gene Ontology, GO_0015985)

Link: http://amigo.geneontology.org/amigo/term/GO:0015985
Set type: biological process
Association: gene-biological process associations from curated gene annotations
Measurement: association by literature curation

Genes (25):
- ATP5F1A (ATP synthase F1 subunit alpha)
- ATP5F1B (ATP synthase F1 subunit beta)
- ATP5F1C (ATP synthase F1 subunit gamma)
- ATP5F1D (ATP synthase F1 subunit delta)
- ATP5F1E (ATP synthase F1 subunit epsilon)
- ATP5MC1 (ATP synthase membrane subunit c locus 1)
- ATP5MC2 (ATP synthase membrane subunit c locus 2)
- ATP5MC3 (ATP synthase membrane subunit c locus 3)
- ATP5ME (ATP synthase membrane subunit e)
- ATP5MF (ATP synthase membrane subunit f)
- ATP5MG (ATP synthase membrane subunit g)
- ATP5MGL (ATP synthase membrane subunit g like)
- ATP5PB (ATP synthase peripheral stalk-membrane subunit b)
- ATP5PD (ATP synthase peripheral stalk subunit d)
- ATP5PF (ATP synthase peripheral stalk subunit F6)
- ATP5PO (ATP synthase peripheral stalk subunit OSCP)
- ATP6V0A1 (ATPase H+ transporting V0 subunit a1)
- ATP6V0A2 (ATPase H+ transporting V0 subunit a2)
- ATP6V0A4 (ATPase H+ transporting V0 subunit a4)
- DMAC2L (distal membrane arm assembly component 2 like)
- MT-ATP6 (mitochondrially encoded ATP synthase 6)
- MT-ATP8 (mitochondrially encoded ATP synthase 8)
- STOML2 (stomatin like 2)
- TCIRG1 (T cell immune regulator 1, ATPase H+ transporting V0 subunit a3)
- VPS9D1 (VPS9 domain containing 1)
